Organism: Bos taurus
Source: Gene Ontology annotations
Aspect: molecular function
Evidence codes: IBA biological aspect of ancestor; IEA electronic annotation; ISS sequence or structural similarity

Genes annotated directly (2):
- DUSP18 (dual specificity phosphatase 18): enables, IEA; ISS
- DUSP29 (dual specificity phosphatase 29): enables, IEA; ISS; IBA

Genes annotated directly: enables, IEA (65):
PTPRT, CDC14B, PPM1F, PTPN12, LOC526769, PTPN14, PTPN23, SSH3, PTPRV, DUSP23, DUSP3, DUSP15, SSH1, PTPDC1, PTPN4, PTPRK, PTPN11, DUSP7, DUSP21, PTPRG, PTPRC, PTPN22, PTPN5, DUSP16, PTPN1,
PTPRH, PTPRD, PTPN18, PTPN9, PTPRE, DUSP8, DUSP28, PTP4A2, RNGTT, PTPRM, PTPRA, DUSP1, PTPN2, CDKN3, DUSP5, PTPRS, PTPN20, PTPRO, PTPN21, DUSP22, PTPRU, DUSP2, DUSP4, PTPN3, DUSP11,
PTPRN2, LOC101906111, PTPRR, PTPRZ1, CDC14A, PTPRJ, EPM2A, DUSP19, PTPN6, PTPRQ, MTMR3, DUSP9, PTPN7, SSH2, PTPRB

Genes annotated directly: enables, IEA; IBA (4):
STYXL2 DUSP26 DUSP12 DUSP13B

Further genes annotated to more specific terms (3):
- DUSP6 (dual specificity phosphatase 6)
- DUSP10 (dual specificity phosphatase 10)
- DUSP14 (dual specificity phosphatase 14)

GO term: protein tyrosine/serine/threonine phosphatase activity
Catalysis of the reactions: protein serine + H2O = protein serine + phosphate; protein threonine phosphate + H2O = protein threonine + phosphate; and protein tyrosine phosphate + H2O = protein tyrosine + phosphate.
Identifier: GO:0008138
Parent terms: is a phosphoprotein phosphatase activity
Child terms with annotated genes: MAP kinase tyrosine/serine/threonine phosphatase activity (13)
